microRNA set: ASIC1
Species: Homo sapiens
Database: miEAA, miRTarBase mature

microRNAs (1):
- hsa-let-7b-5p
